AGL16 binding targets
Arabidopsis thaliana, Plant Cistrome DAP-seq (O'Malley et al. 2016)

Family: MADS
Product: AGAMOUS-like 16
GEO sample: GSM1925396
Assay: DAP-seq on PCR-amplified, unmethylated leaf genomic DNA
Peaks: 200
Target rule: peak summit from 1,000 bp upstream to 200 bp downstream of the gene start

Genes with a peak near their start (48):
A/N-InvA, AGL30, AGL38, AP3, AT1G10745, AT1G22460, AT1G32600, AT1G47330, AT1G56555, AT1G67855, AT1G68600, AT1G74140, AT2G01023, AT2G04039, AT2G08986, AT2G16586, AT2G41710, AT2G43460, AT3G06440, AT3G21330, AT3G41979, AT3G44610, AT3G44810, AT3G51090, AT3G53235,
AT4G09100, AT4G10530, AT4G35837, AT4G35840, AT5G03060, AT5G03285, AT5G10340, AT5G53020, AT5G58900, BZIP49, COAD, DEG3, EMB93, GRP2B, HR1, HWS, LCR15, PER4, RD19, RHD4, RLP55, SHP2, TAP38
